microRNA set: DPAGT1
Species: Homo sapiens
Database: miEAA, miRTarBase mature

microRNAs (1):
- hsa-miR-98-5p
